RUCAPARIB
Homo sapiens, Probes & Drugs

Targets (29):
- SLC6A2 (solute carrier family 6 member 2): biochemical pActivity 4.68
- CDK16 (cyclin dependent kinase 16): biochemical pActivity 6.42
- KCNH2 (potassium voltage-gated channel subfamily H member 2): biochemical pActivity 4.74
- DYRK3 (dual specificity tyrosine phosphorylation regulated kinase 3): cellular pActivity 5.09
- POLA1 (DNA polymerase alpha 1, catalytic subunit): biochemical pActivity 9.4
- ADRB1 (adrenoceptor beta 1): biochemical pActivity 4.4
- ADRA1A (adrenoceptor alpha 1A): biochemical pActivity 4.91
- PIM3 (Pim-3 proto-oncogene, serine/threonine kinase): biochemical pActivity 6.36
- PTGS2 (prostaglandin-endoperoxide synthase 2): biochemical pActivity 4.78
- PDE4D (phosphodiesterase 4D): biochemical pActivity 5.0
- PARP15 (poly(ADP-ribose) polymerase family member 15): biochemical pActivity 4.49
- PARP1 (poly(ADP-ribose) polymerase 1): inhibitor; biochemical pActivity 8.85; cellular pActivity 8.85
- PARP9 (poly(ADP-ribose) polymerase family member 9): biochemical pActivity 5.51
- DYRK1B (dual specificity tyrosine phosphorylation regulated kinase 1B): biochemical pActivity 6.13; cellular pActivity 5.71
- H6PD (hexose-6-phosphate dehydrogenase/glucose 1-dehydrogenase): biochemical pActivity 4.74
- PARP3 (poly(ADP-ribose) polymerase family member 3): inhibitor; biochemical pActivity 6.57
- PARP14 (poly(ADP-ribose) polymerase family member 14): biochemical pActivity 5.05; cellular pActivity 5.03
- PGR (progesterone receptor): biochemical pActivity 4.81
- TNKS2 (tankyrase 2): biochemical pActivity 6.05; cellular pActivity 7.85
- PARP10 (poly(ADP-ribose) polymerase family member 10): biochemical pActivity 5.94
- CDK1 (cyclin dependent kinase 1): biochemical pActivity 5.6
- PARP4 (poly(ADP-ribose) polymerase family member 4): biochemical pActivity 6.19
- PIM1 (Pim-1 proto-oncogene, serine/threonine kinase): biochemical pActivity 5.9
- PARP2 (poly(ADP-ribose) polymerase 2): inhibitor; biochemical pActivity 9.06; cellular pActivity 9.1
- DYRK1A (dual specificity tyrosine phosphorylation regulated kinase 1A): biochemical pActivity 6.3; cellular pActivity 5.63
- PARP12 (poly(ADP-ribose) polymerase family member 12): biochemical pActivity 5.18
- PRKD2 (protein kinase D2): biochemical pActivity 5.3
- TNKS (tankyrase): biochemical pActivity 5.64; cellular pActivity 7.6
- PARP16 (poly(ADP-ribose) polymerase family member 16): biochemical pActivity 5.54
